Gene list: negative regulation of MAPK cascade
Species: Homo sapiens
Database: Harmonizome dataset GO Biological Process Annotations 2023
Description: Any process that stops, prevents, or reduces the frequency, rate or extent of signal transduction mediated by the MAPKKK cascade. (Gene Ontology, GO_0043409)
Link: http://amigo.geneontology.org/amigo/term/GO_0043409
Set type: biological process
Association: gene-biological process associations from curated gene annotations
Measurement: association by literature curation

Genes (106):
ABCA7, ADIPOQ, AGT, APOE, BMP2, BMP4, BMP7, CASC2, CAV1, CAV3, CBLC, CD300A, CDK5RAP3, CNKSR3, DAB2IP, DAG1, DEFB114, DLG1, DUSP1, DUSP10, DUSP13B, DUSP16, DUSP2, DUSP26, DUSP29,
DUSP3, DUSP4, DUSP5, DUSP6, DUSP7, DUSP8, DUSP9, EMILIN1, EPHA4, EPHB2, EZR, FBLN1, FLCN, FOXM1, FOXO1, GBA1, GBP1, GPER1, GSTP1, HYAL2, IGBP1, IGF1R, IL1B, INPP5K, IRAK3,
ITGB1BP1, LAX1, LILRB4, LMO3, LYN, MISO1, MYC, NF1, NHERF1, P2RX7, PAQR3, PEBP1, PHB1, PIK3CB, PIK3R2, PIN1, PPARG, PPEF2, PPIA, PPP2R1A, PRDM15, PRKCD, PSCA, PSMD10, PTEN,
PTPN1, PTPN2, PTPRC, PTPRJ, PTPRR, QARS1, RANBP9, RGS14, RGS2, RPS6KA6, SEMA6A, SH2B3, SIRPA, SMAD4, SMPD1, SORL1, SPRED1, SPRED2, SPRED3, SPRY1, SPRY2, SPRY3, SPRY4, STK38, STYXL2,
SYNJ2BP, TIMP3, TLR4, TNIP1, UCHL1, WNK2
